Organism: Homo sapiens
Source: miEAA, NPInter mature

microRNAs (1):
- hsa-miR-125b-5p

microRNA set: HSPBP1
